AT4G24440
Arabidopsis thaliana, AGRIS AtRegNet

Confirmed direct targets, activated, PMID 23825216 (1):
HAK5
